Disease: osteogenesis imperfecta type 4
Species: Rattus norvegicus
Database: Rat Genome Database disease ontology annotations
Description: An osteogenesis imperfecta that is characterized by bone fragility and normal sclerae and has material basis in dominantly inherited mutations in the COL1A1 gene on chromosome 17q21.33 or the COL1A2 gene on chromosome 7q21.3.
Identifier: DOID:0110340
Synonyms: OI4; OI, type IV; osteogenesis imperfecta type IV; osteogenesis imperfecta with normal sclera; osteogenesis imperfecta with normal sclerae
Parent terms: is a autosomal dominant disease; is a osteogenesis imperfecta
Evidence codes: ISO sequence orthology; ISS sequence or structural similarity

Genes annotated directly (2):
- Col1a1 (collagen type I alpha 1 chain): ISO from OMIM; ISO from ClinVar PMID:10417276; ISS from MouseDO
- Col1a2 (collagen type I alpha 2 chain): ISO from OMIM; ISO from ClinVar PMID:12362985
